Organism: Macaca mulatta
Source: Gene Ontology annotations
Aspect: cellular component
Evidence codes: IEA electronic annotation

Genes annotated directly (1):
- COL14A1: part of, IEA

GO term: collagen type XIV trimer
A collagen homotrimer of alpha1(XIV) chains; type XIV collagen triple helices may link sheet-forming or fibrillar collagens to other structures.
Identifier: GO:0005596
Parent terms: is a FACIT collagen trimer
